Gene list: beta-catenin destruction complex
Species: Homo sapiens
Database: Enrichr library Jensen COMPARTMENTS
Set type: proteins located in a subcellular compartment
Resource: http://compartments.jensenlab.org/

Genes (12):
- APC (APC regulator of Wnt signaling pathway)
- APC2 (APC regulator of Wnt signaling pathway 2)
- AXIN1 (axin 1)
- AXIN2 (axin 2)
- CACYBP (calcyclin binding protein)
- CTNNB1 (catenin beta 1)
- CTNNBIP1 (catenin beta interacting protein 1)
- GSK3A (glycogen synthase kinase 3 alpha)
- GSK3B (glycogen synthase kinase 3 beta)
- RGS19 (regulator of G protein signaling 19)
- RGS20 (regulator of G protein signaling 20)
- SIAH1 (siah E3 ubiquitin protein ligase 1)
